# prkd1

Organism: Homo sapiens
Source: Harmonizome dataset GeneRIF Biological Term Annotations
Set type: biological term
Association: gene-biological term associations from literature-supported statements describing functions of genes
Measurement: association by literature curation

protein kinase D1. PRKD1 is a serine/threonine kinase that regulates a variety of cellular functions, including membrane receptor signaling, transport at the Golgi, protection from oxidative stress at the mitochondria, gene transcription, and regulation of cell shape, motility, and adhesion (summary by Eiseler et al., 2009 [PubMed 19329994]).[supplied by OMIM, Nov 2010] (NCBI Entrez Gene Database, 5587)

Genes (5):
FHL2, IVL, KRT10, PRKCA, PRKD1
